Gene list: PMC5378175-supp Gr.198044.115 Supplemental Table S2.xls-Supplemental Table S3-Supplemental Table S3 Up- And Down- Regulated Genes Between Each Two Adjacent Stages In Individual Oocyte Embryo Samples
Species: Homo sapiens
Database: Enrichr library Rummagene signatures
Study: PMC5378175
Set type: gene sets mined from supplementary tables of open-access papers
Resource: https://rummagene.com/

Labelled up (1411):
TTF1, PCLO, STARD3NL, PCGF6, DPF2, FAM169A, EVI5, EIF4G3, TSTD2, IRAG2, KANK2, NDFIP1, STK4, SGO1, SEPTIN10, CPSF4, CNOT7, SNAPIN, MAP9, FAM161B, SLC35D1, ARPC2, ELAPOR2, SNX14, ZFAND6,
RCAN1, PAPOLA, PPIP5K2, PNPLA8, ERI1, UBE2C, CLOCK, NPTN, TDRD6, CDK11A, NCOR1, DCAF4L2, RDX, DDHD2, EPS15, ATP11B, HNRNPA1, GUCD1, THOC3, STK38, ANP32E, SMC6, TET2, ATP2B1, CCDC88A,
MAPRE1, LARP1B, RIOK1, OXSR1, MSMO1, PSMA2, ODC1, RAB15, HECTD1, TRIM64, RMC1, LARP4B, BIRC2, ITCH, CTNNA1, H3-5, TMEM69, DCT, WWC2, RPS6KA5, L2HGDH, SLC19A2, GMFB, RAB14, MFN1,
MPP7, POLA1, NCOA6, ANP32B, ARFIP1, FAM24B, ATF1, UBFD1, SP2, GTF2H1, SERINC3, LCLAT1, NCOA1, PRMT1, FGD6, PGM2L1, UHRF2, HNRNPA1L2, HMGCR, UFM1, KLHL20, IQGAP2, USP16, CSNK1G1, PIK3CA,
NF1, VAMP7, FDX1, NFKBIA, DNMT3B, TNPO1, TGIF2LY, ZC3H13, HNRNPU, SNX25, RPS14, PLIN2, CNOT6L, LRCH3, BCL10, ZNF292, CENPK, CPSF2, TMEM59, CCSAP, TNPO2, INPP5E, GAL, POU5F1B, UBE2T,
ARMC8, MXD1, LIMA1, CHERP, RPL27, BCAT1, GATAD2B, SPOP, PSMD11, RWDD4, PABPC1, ACACA, CDC20, DSN1, IGFBP5, PSMD1, ITSN2, PTTG1IP, ANP32CP, NDUFC2, LRRC42, PCBP1, TCERG1, PCBP2, DNAJA1,
KLF11, NUCB2, RAP2A, DDX21, LCOR, TRIM8, NADK, PSPC1, SAMD4B, ATRX, KMT2E, N4BP2, PWP1, CLCN3, SETD5, ZNF280B, SLC30A7, ASPH, CHD4, TBC1D23, LIPA, LRRFIP1, PSD3, RAC1, MMD,
CIAO2B, TRMT112, TM2D1, WAPL, RPL29, USP24, WASF1, CDC40, STX12, KIAA2013, METAP2, RC3H1, AKAP11, GPATCH8, TRIM60, ATAD5, STOML2, ZMPSTE24, MCOLN2, ZNF652, LNPK, PARP16, APH1A, PM20D2, SYNE2,
SF3B6, GNAI1, DCDC2, TMCC1, DENND1C, PPT2, HOOK1, UBE2N, EHMT1, TM9SF2, KIF15, UHMK1, MYO1B, TFG, CDC25A, USP45, HNRNPUL1, SNX13, HDGF, PDGFRL, NFATC3, VPS13D, RHOBTB3, NOTCH1, MTMR9,
LAMP2, ATOSA, BCL2L13, LAMP1, PDLIM1, PTMA, KIAA1958, POLR2K, POU2F1, PDPR, SLC33A1, CENPE, TMEM216, BLCAP, TRIM49D2, DERA, GLCCI1, ZNF146, CRTAM, HNRNPCL1, PARPBP, TOGARAM1, NPC2, DDX10, GMCL2,
SSBP3, SAFB2, GLE1, RBM41, MAP2K1, TRIM49C, SMG1, KDM5A, GINS3, PAXIP1, CMPK1, FZD4, STX7, TPT1, NAA20, RPRD2, ATP2C2, ZBTB2, DCAF6, CCNI, MGST3, CPD, SIN3A, MED13, KPNA6,
SECISBP2, SLC25A30, LPAR3, SHCBP1, NHLRC3, IPMK, NEMP1, TPD52L2, KAT6A, ZBTB44, CEP152, ILF3, SRI, HAUS4, RPIA, TSPAN5, SERP1, HPS5, RHPN2, CUL5, SIVA1, SUB1, B4GALT3, DHCR7, CMTM6,
GOLT1B, MAP4K5, UBE3A, CBL, GNA12, CSNK1G3, ZNF76, CCDC186, CMKLR2, ADAM10, AURKA, GRN, SKP2, ARID1A, TMEM70, MSH6, RAB8B, TNRC6B, BTBD10, CCDC6, TPP2, TRIM33, CHD6, EXPH5, ZNF638,
ADO, UQCRC2, NEK1, OIP5, GMCL1, RPLP1, UBE2D3, TTF2, ALDH18A1, CKS1B, RAP1A, NUS1, ZCCHC7, STRBP, DEK, RPS21, MYO6, CPLANE1, BAZ1A, BORA, SPINDOC, SART3, CREB3L2, ARHGAP18, ARHGAP32,
RPS23, DCAF4L1, API5, RUMY4, MMS22L, EIF1AX, ANKRD26, RPL23A, SMC4, WASF2, USP1, CDC27, MED14, CPEB4, MRPL43, ZBTB35, HERPUD2, CCDC25, PRKAA1, CRKL, PIM1, SECISBP2L, PIAS1, VPS35, SPATA22,
STX17, C2CD5, CDC5L, FRMD4B, ZNF513, BDP1, CCNE1, ZMYM5, TRIM43, KLHL28, NCAPD2, ATL2, GNA13, SRSF11, BUB3, CBX2, CBX5, NUP58, RNF111, KCNJ6, TM2D3, BRD2, ARL13B, ANKRD17, LEF1,
ADH5, PPP1R14C, CEP295, GABPB1, ZNF280C, OSBPL3, ASF1B, MTF2, PARP12, SMARCD1, SERBP1, XRN1, KNL1, ETNK1, SUMO2, SLC4A7, FMO3, HMG20A, AKIP1, FAM107B, SF3A3, KLF5, ZWILCH, EPSTI1, RABGGTB,
USP7, ZCCHC14, HNRNPA1L3, ZNF277, YPEL5, MED20, NPL, PPP4R2, RAB6D, RCOR3, ACTR10, RBBP5, SDAD1, DNAAF2, FAM199X, RAD21, ERLIN1, TEX2, ZCCHC8, TTC3, CCSER2, ACTR3B, CUL4A, CCNY, LPGAT1,
CCNG1, DCP2, DSTYK, SF3B1, USP14, RUMY1, BARD1, ERMP1, PPP2R5C, HDAC3, MED30, EIF3E, KDM3A, SCMH1, MANF, FNDC3B, CNTRL, CD2AP, OTUD1, ZNF148, CCNB1, RIOK2, BMPR2, IPO8, CLPTM1L,
NEK7, OARD1, TOMM6, CCDC91, TJP1, ZBTB22, MAP1LC3B, MIS18A, MAP4K4, FAM222B, TAT, MEST, NCOA3, ACOT2, SLC25A36, TEAD1, DONSON, LSM14A, IQGAP1, CCDC18, SH3KBP1, EIF4G2, PRDX3, ACTL6A, RNF114,
CMTM7, TBC1D31, HSP90B1, TENT4A, DUSP22, RBM25, PTTG1, RTN4, TAX1BP1, CHP1, ATRNL1, POU5F1, FOXO1, EPC1, SRP72, TPR, HMGB3, PTEN, PFDN4, SEC63, BRWD3, RASSF8, DPY30, COQ6, ELK3,
ENTR1, XPOT, MPDZ, MCM3AP, NBEAL1, ABCA5, POLR2C, AKIRIN2, LYN, KBTBD7, RALA, BRK1, SIAH2, PABPC4, PAN3, PSIP1, RAP1B, RBM27, ZNF286A, CGGBP1, GABARAPL2, TRIP11, RFFL, EFCAB14, CEBPG,
PA2G4, IL4, NDC1, LRRC40, NUP42, MYDGF, SLC30A4, PHF6, NCBP3, PRELID2, ATXN7, VKORC1L1, RSF1, ILKAP, SPATA2, PHTF1, UBIAD1, CAMLG, MAD2L1, EEIG1, PIAS4, JARID2, EXOSC7, ANKRD40, UBE2E1,
PI4KB, YME1L1, DET1, ZNF451, BMPR1A, TAOK1, USP47, NUF2, ZSWIM7, MAPK6, TBPL1, IDE, ACSL3, SMNDC1, EDRF1, TRIP13, HELZ, ENTPD7, OTUD3, RBPJ, B4GALT5, PCGF1, PIGV, NUDCD2, KLHDC2,
TENT2, ZNF770, SEC61A1, LUC7L3, ZC3H7A, KCTD3, CNN3, DNAJB5, PCNP, UBE2Q2, NCAPG2, CLDN12, BRPF1, CORO2A, PCP4L1, PPWD1, TIPARP, KHDRBS1, ACBD3, DRC11, SFPQ, ARHGAP12, MOB1A, PRDX6, PPHLN1,
RPS13, CDCA8, RMND5A, NCAPG, AP3S1, SEC62, INTS12, SIM1, IGSF11, TMEM50B, HILPDA, KRR1, THOC2, ITSN1, TSC22D2, NELFA, H2AX, TLK2, ASAP1, ZC2HC1A, SYNCRIP, HNRNPCL4, MYSM1, PDIA3, KCTD13,
RBBP7, POFUT4, ZNF431, EP400, TMEM109, NTAQ1, BCAS1, ESYT2, PXYLP1, YWHAQ, PABIR2, TIAL1, TALDO1, SDCBP, PUM1, NUP160, HACL1, TUSC2, METTL21A, AMD1, TMEM167B, WASF3, BUD23, CBLL2, NSD2,
MTPAP, USP39, ORMDL1, RPS2, PTTG2, POGZ, INPP5F, DDB1, WASL, SETX, PHOSPHO2, U2SURP, CNST, ENSA, NDUFC2-KCTD14, CFAP97, COPS8, PHF3, SPAST, ACVR1, DDX46, TBC1D22B, TRIM77, ENPP1, RHPN2P1,
OSBPL1A, CERS2, UBE2G2, ITGAE, CNBP, ZNF106, DYNLT2B, FAM220A, NUCKS1, BCKDHB, HSP90B2P, PPM1B, SCOC, CCAR1, TNPO3, RIOK3, EPC2, SH3BGRL2, DDX55, RRM2B, EDEM1, GLG1, IARS2, TMEM131L, ARL1,
SNRPB2, ADPGK, RNF34, ITGAV, KIF5B, SEC14L1, CSNK1E, ARF4, RBM4B, HJURP, CLIC4, SELENOI, SFMBT1, DCAF12, SERINC5, RNF170, RBMX2, BOD1, DCTD, EP300, RIF1, NUP37, ZHX1, RTRAF, SCYL2,
CSNK1A1, ADD3, THUMPD3, SNX27, THOC6, SLC25A31, TADA2B, PHC2, TPM4, ABCB10, TPTEP2-CSNK1E, PATL1, MLLT10, ELOVL3, SRSF7, POLR3GL, RNF38, ASPM, PABPC3, CNTD1, CCDC169-SOHLH2, TIMM9, PHF1, GORASP2, KDM7A,
PDK1, WASHC4, CBLL1, TLCD4, FGF14, CMTM8, CARMIL1, SINHCAF, CDK12, CPNE2, TSNAX, DPPA3, RCC2, CHST15, MAL2, UBE2NL, CCNA2, WDR26, VIRMA, SMC2, DOP1A, NUP88, SRSF10, TRIM71, RUMY2,
DCLRE1B, ABCD3, RFESD, NCKAP1, CXCR2, CRK, TAOK3, HNRNPF, NECAP2, NGDN, DCP1A, RPS4X, PRRC1, B4GALT1, GRHL1, VPS13A, RPL5, BRD7, CUX1, WTAP, PEF1, CAPN1, HERC2, MRPL3, HNRNPC,
BUD13, METTL9, RPS29, DCAF7, SUPT20H, DROSHA, SUN1, EXT1, DDX59, CYRIB, TRAPPC8, EIF4A3, FYN, RFC3, TCAF1, MAP6, AFDN, ASXL2, TOP2B, TRAFD1, RAP1BL, PRRC2C, COQ10B, MRE11, BRDT,
CHUK, MAP3K4, TRIM49, NMD3, TRIM43B, RAB6C, BICC1, NETO2, SUPV3L1, ANKRD54, HIVEP1, UBR5, EIF1AY, PSMD9, SGO2, HOXD8, CCDC77, HASPIN, NPM1, SLC11A2, ING3, LRRC8D, ATP13A3, ZC3H15, RO60,
MAP1LC3B2, RRAS2, EIF1, DEPDC7, PITHD1, CCNG2, CPAP, GPATCH1, AUH, CHCHD2, TTC14, BRD1, PPP1R12A, SMC3, MLF2, BLTP1, SESTD1, SOCS7, GTF2A2, ZNF395, MBD2, POLB, AKAP1, SEPTIN11, ARB2A,
MAFG, SOAT1, H3-3A, SLC71A1, KRT23, ZFAND5, TRIM51G, MYOF, SLC31A1, UBXN7, NOP16, FAM220BP, CTTN, PRIMPOL, ANP32A, DENND5A, SPIN1, SMARCA5, LCA5, RPA3, AGTPBP1, ATF2, DICER1, DNAAF9, EIF4A2,
CASD1, KCTD5, SF3B2, SLAIN2, PPFIA1, TADA1, TMEM87A, ZNF598, NAF1, MSL2, STX3, METTL25B, PDE7A, SC5D, COPA, YIPF5, PIP5K1A, CELF1, SESN3, ACOT1, TET3, RNPC3, ISOC1, HMGXB4, TRAK2,
ZMYM2, UNG, LIN52, SAP30, SSB, PGAP1, RAD54L2, PXDC1, TAF12, UBXN4, THUMPD1, EPN2, TMEM248, XPR1, CHD1, RBM26, RPL30, ELAVL1, SERINC1, PNISR, ZBTB49, TPT1P8, ZCRB1, QKI, ARHGEF39,
ZC3H18, PRPF38B, CEBPZ, EIF2A, CEP120, TAF1L, TOP2A, CDK11B, TRIM49D1, NFRKB, TIMCC, ASB8, REXO2, CREBBP, XRN2, KLHL18, RBM3, FDFT1, PIGF, SLC35A1, CETN3, EEF1E1, GCC2, USP25, SASS6,
RAP2C, REV1, MAPK4, CCP110, MCM10, GTF2E1, TRIM64B, PAK2, ATP1B1, HYLS1, FAT1, STAG1, RBMS1, NIPBL, DUSP18, MSH2, SRSF4, CBFB, CHD7, MPG, IER3IP1, SLC25A5, CCDC71L, KANSL2, ATAD2,
UBE2G1, RFWD3, PROSER1, NOP58, EFNB2, KBTBD4, ATP1A1, SOHLH2, HIBADH, PTP4A2, AKTIP, SAV1, CCDC117, NAP1L1, TIGAR, SLC71A2, CIB1, ZMYND11, LRIG3, CDC26, ZRANB2, ARID4A, BAZ1B, RLF, DNA2,
GMNN, CCDC66, MTDH, CPED1, PTPN13, BRCA1, SREK1, EFR3A, ETFA, ADAR, DNAL4, RAB6A, TFDP1, GALNT3, TTK, FBXO30, PSAP, UBE2L3, RPS3A, BRCA2, MORC3, KTN1, FMN1, EI24, NUP107,
MAP4, ATP6V1H, TPD52, DOP1B, SEC24A, MYPOP, LDLRAD3, LMBRD1, IFRD1, FOXO3, SPAG7, MACO1, EIF2AK1, ME2, FYTTD1, LMNB2, PARD6G, SFSWAP, E2F2, ICA1, DVL2, DEGS1, KIDINS220, IDS, PSMA5,
RAD51AP1, TCAIM, LMAN1, RAD23A, UBE2H, SNRPF, MYLIP, UBE2D2, AMOT, SKAP2, FBXW2, CEP95, ANO6, ABHD3, NPEPPS, FAM24A, IGF2BP3, PPIG, PPIL4, TAF1, CEP97, PRKAR2A, NUP98, TENT4B, TMEM60,
ANKRD13C, ABL1, IBTK, DCAF4, ANXA11, TXLNG, PRDM6, NAA15, SLU7, PEX3, ATXN2, TMEM128, NDUFB6, GINS4, PNN, FBXL3, TRIM51, RALGPS2, TXNDC11, TMEM41A, OXNAD1, MED6, TAB2, HNRNPR, YWHAB,
KIF23, CALM1, CSDE1, EPRS1, NFYB, TIFA, CEP57, TRMT6, BOD1L2, SYAP1, SMAGP, APC, HNRNPK, TMSB4X, KIF3A, KPNA3, TFDP3, YAP1, DKC1, CHEK1, RPGR, ZDHHC7, BNIP1, PALB2, DARS1,
RUNX1T1, APPL2, KAT6B, RPS3, UBE2I, LMTK2, FAM13B, SLC16A1, ZDHHC6, SRPK1, FBXO33, ZNF706, KNCN, SBNO1, GOLGA4, LMAN2, CTNND1, TOP1, TMCO1, RNF13, UBE2R2, YLPM1, EDC4, ZNF281, DLG1,
UBE2L5, DFFA, TGIF2LX, ARID4B, STRAP, INTS8, CEP78, CDR2, EIF4E3, NEMF, GCH1, AP3D1, BFAR, BIRC6, POLR1H, CLSTN1, SEC13, OSR2, BOD1L1, DENND4C, LEAP2, NSUN2, CTDSP2, ERP44, PCMTD1,
KLHL7, CDYL, FKBP1C, USP8, HMGCS1, MELK, HEATR1, NRAS, RAB28, RABGAP1, CMTM4, RAB18, PEX26, ASH1L, NT5DC1, PPTC7, CLSPN, RAB3GAP1, HOXA7, SEC61B, GOLGA7, BRD4, COMMD2, ITGB1, BLTP3B,
STK24, MINPP1, ZCCHC3, ARL8B, PALLD, AKT1, NUP35, MTA3, TRIM64C, SUMO1, TAF3, RPP14, ALDH9A1, SETD3, STX16, HNRNPCL2, FKBP1A, DAZAP2, FBXL17, LARP7, RAB29, MTPN, MKNK1, HINT1, GNB1,
RINT1, RPS28, WBP4, METTL22, AKAP6, SLC2A12, FAM177A1, MBD4, RBM46, SIK1, CCDC13, ATP5F1C, DAAM1, NRG4, ERG28, NELFCD, STK3, MSL3, RESF1, SPCS2, RPN2, NAA35, CENPC, CLINT1, LRRN1,
KIF20B, DDX47, POT1, FAM161A, ZNF286B, SSRP1, PIM3, ITPRID2, NCOA2, RBM38, CHCHD2P9, CTDSPL2, ACVR1B, NIPA2, PHF5A, NFE2L3, DYNC1LI2, ZNF236, LRRC8B, OFD1, FRMD6, TOMM7, SMARCC1, PAPSS1, ERRFI1,
MAGOH, CDCA2, TIMM21, GOLGA5, RBM17, SLC9D1, KDM1A, LTV1, DNAJC19, POLR1F, CENATAC, SWAP70, SCAF11, RNF10, DCLRE1A, NPC1, CCDC82, UHRF1, SNX16, CRPPA, FUBP3, CRY1, MTF1, NR2C1, PUS7,
KRT222, GOLPH3, SMAD2, SCAF8, PPP1CC, MIMS2, TCOF1, ZNF202, ELOVL6, CENPN, RUMY3, RNFT1, WIPF2, PTGES3, NFU1, PPM1A, ARV1, USP10, SLC49A4, TDRP, TMEM245, PLOD2, SYTL2, LRRC1, TASOR,
TMEM169, PTTG3P, BECN1, CHURC1, BACH1, OPA1, CNRIP1, TRIM49B, USB1, SEC23IP, RB1CC1, GOSR1, ENY2, ZNHIT3, SRSF6, PBK, CSRP2, USP44, FZD6, MYO9A, RPRD1A, INTS10, DCAF5, SLC36A1, MAGED1,
SPRTN, PIGA, TSG101, TOPORS, PXK, RAB5A, MMUT, CSNK2A2, PPP6C, RBM18, SDCCAG8
